Set: PMC6888893-41422 2019 228 MOESM9 ESM.xlsx-DEGs Of HEC aEC RUNX1-aEC CXCR4 Genes RUNX1
Species: Homo sapiens
Database: Enrichr library Rummagene transcription factors
Study: PMC6888893
Set type: gene sets mined from supplementary tables of open-access papers
Resource: https://rummagene.com/

Genes (178):
GAP43, STC1, MAST4, TGFB1I1, TRAF6, LRRC57, SLC26A6, NDRG1, CDK16, NPR1, PGAP6, FMNL3, FLT4, TFDP1, WDR26, MEIS2, CRMP1, LRP6, GNG12, FILIP1, BTBD3, GATA6, KLF7, GDPD5, RRAGA,
CDK2AP2, LOXL2, NID1, PLPP3, S1PR1, PTP4A3, SEC14L1, ITPR3, REEP3, MASP1, TLE5, FYN, HTT, RAP1A, SPRED2, RNF122, PDE4B, PREX1, TFDP3, PODXL, S100A10, MADCAM1, EHD3, XPNPEP1, PHLDA1,
TJP2, MYO10, CCDC3, LAMA4, SLC44A2, TCF7L1, SCRN1, GADD45B, KLHL5, CPNE2, RAB11B, EPN2, ACSS2, RCOR1, PEA15, COL5A2, RNF38, LRP10, NUBPL, ARHGEF12, ITCH, PHC2, NEDD9, ADGRF5, MAGI1,
CEP112, NID2, PDGFB, NHERF2, TCIM, GOLPH3, FOXC1, AKAP12, NFIB, RXRA, NRP2, LXN, NPR3, MCM6, PTPRB, CA2, LBH, DOCK9, NCKAP1, CXCR4, PKN1, SYNE2, HCLS1, CAMSAP2, SOX13,
CTTN, ARHGEF15, YEATS2, PTPRG, ABHD17A, KIF1B, HOOK3, TUBB2A, MAP1B, PLEKHA1, A2M, CDK9, ICAM1, ADAM12, CCDC186, NES, ADGRL2, C1QTNF6, HSPA2, CD9, ILK, MAP2K1, SPRY4, FNDC3B, LRRC8C,
CYB5A, TUBB3, SRPX, RNF144A, CAVIN3, VEGFC, ASAP2, ABCG1, TYRO3, ARHGAP28, ADAMTS9, XRCC4, EXOC3L2, CHST12, AHNAK, ROBO4, HEG1, DIPK2B, ITGA6, DCLK2, HPGD, ARHGEF2, NT5E, RGS5, TUBB6,
CBX2, NOTCH4, TMC6, PPP1R13B, TUBB2B, PXN, MTSS1, IQGAP1, CARHSP1, CCND1, PROS1, KLF13, KLF4, PHLDB1, ARPP19, COL11A1, TGFBR3, RAPGEF1, EMP1, NAV1, EMP2, GJA1, DCHS1, PCDH12, ADM,
NEU1, GSN, SEL1L3
